# spermatogenic failure 100

Organism: Mus musculus
Source: Alliance of Genome Resources disease annotations
Evidence codes: IEA electronic annotation

A spermatogenic failure characterized by male infertility due to asthenoteratozoospermia resulting from multiple morphologic abnormalities of the sperm flagella that has material basis in homozygous or compound heterozygous mutation in the DNAH12 gene on chromosome 3p14.

Associated genes (1):
- Dnah12 (dynein, axonemal, heavy chain 12): implicated via orthology, IEA based on DNAH12 (Hsa)

Identifier: DOID:0070729
Synonyms: SPGF100
Parent terms: is a autosomal recessive disease; is a spermatogenic failure
